Organism: Homo sapiens
Source: MSigDB 2026.2.Hs, GO biological process

Members (6):
ABCG8, ABCG5, SOAT2, LPCAT3, CYP8B1, ENPP7

Gene list: GOBP_REGULATION_OF_INTESTINAL_CHOLESTEROL_ABSORPTION
regulation of intestinal cholesterol absorption
Exact source: GO:0030300
